Gene set: syrian
Species: Homo sapiens
Database: Harmonizome dataset GeneRIF Biological Term Annotations
Set type: biological term
Association: gene-biological term associations from literature-supported statements describing functions of genes
Measurement: association by literature curation

Genes (12):
- MEFV (MEFV innate immunity regulator, pyrin)
- HOXC13 (homeobox C13)
- ELN (elastin)
- PAH (phenylalanine hydroxylase)
- NQO1 (NAD(P)H quinone dehydrogenase 1)
- FBLN5 (fibulin 5)
- HLA-DRB1 (major histocompatibility complex, class II, DR beta 1)
- DMD (dystrophin)
- GJB2 (gap junction protein beta 2)
- COLQ (collagen like tail subunit of asymmetric acetylcholinesterase)
- TP53 (tumor protein p53)
- PRNP (prion protein (Kanno blood group))
